# PD134388

Organism: Homo sapiens
Source: Probes & Drugs

Targets (6):
- CSNK2A3 (casein kinase 2 alpha 3): biochemical pActivity 6.19
- CSNK2B (casein kinase 2 beta): biochemical pActivity 6.19
- CSNK2A2 (casein kinase 2 alpha 2): biochemical pActivity 6.19
- MCL1 (MCL1 apoptosis regulator, BCL2 family member): biochemical pActivity 8.19
- CSNK2A1 (casein kinase 2 alpha 1): biochemical pActivity 6.19
- BCL6 (BCL6 transcription repressor): biochemical pActivity 8.36; cellular pActivity 5.7
